Gene set: mid larval arrest WBPhenotype:0001019
Species: Caenorhabditis elegans
Database: WormEnrichr library Phenotypes WormBase 2018
Set type: genes associated with a phenotype

Genes (13):
hsp-3, rol-3, ftt-2, let-275, let-387, nuo-2, hsf-1, lin-49, let-520, vps-34, ahcy-1, let-502, let-277
